IGHG2 (Homo sapiens): relations recorded in curated interaction databases

IGHG2 interacts with ABRAXAS2 (IntAct) [PMID 28514442]; ACD (IntAct) [PMID 28514442]; AKR1A1 (IntAct) [PMID 28514442]; ALB (IntAct) [PMID 15174051]; ALDH3A1 (IntAct) [PMID 28514442]; ASCC1 (IntAct) [PMID 28514442]; ATF7IP (IntAct) [PMID 28514442]; CA8 (IntAct) [PMID 28514442]; CDK15 (IntAct) [PMID 28514442]; CIDEA (IntAct) [PMID 28514442]; CYP3A5 (IntAct) [PMID 28514442]; DDX19B (IntAct) [PMID 28514442]; DDX31 (IntAct) [PMID 28514442]; FCF1 (IntAct) [PMID 28514442]; FRMD1 (IntAct) [PMID 28514442]; GABARAPL1 (IntAct) [PMID 20562859]; GDPD1 (IntAct) [PMID 28514442]; HSD17B10 (IntAct) [PMID 28514442]; ICE2 (IntAct) [PMID 28514442]; KHDC4 (IntAct) [PMID 28514442]; KPNA4 (IntAct) [PMID 22810585]; MAPK6 (IntAct) [PMID 28514442]; MAPT (IntAct) [PMID 35063084]; METTL14 (IntAct) [PMID 29507755]; METTL3 (IntAct) [PMID 29507755].
IGHG2 interacts with MSL2 (IntAct) [PMID 28514442]; PDE4DIP (IntAct) [PMID 28514442]; PLSCR4 (IntAct) [PMID 28514442]; RBM24 (IntAct) [PMID 28514442]; SNX27 (IntAct) [PMID 28514442]; STAMBP (IntAct) [PMID 28514442]; SUSD3 (IntAct) [PMID 28514442]; TBC1D22B (IntAct) [PMID 28514442]; USF2 (IntAct) [PMID 17353931]; YWHAQ (IntAct) [PMID 28514442]; ZNF354C (IntAct) [PMID 28514442]; ZSCAN20 (IntAct) [PMID 28514442].
IGHG2 is in a complex with IGKC (IntAct) [PMID 14681455, 20176268]; IGLC1 (IntAct) [PMID 14681455, 20176268]; IGLC2 (IntAct) [PMID 14681455, 20176268]; IGLC3 (IntAct) [PMID 14681455, 20176268]; IGLC6 (IntAct) [PMID 14681455, 20176268]; IGLC7 (IntAct) [PMID 14681455, 20176268].